# hyperimmunoglobulinemia D periodic fever syndrome

Organism: Drosophila melanogaster
Source: Alliance of Genome Resources disease annotations
Evidence codes: IEA electronic annotation

A hyperimmunoglobulin syndrome that is characterized as periodic fever from early infancy accompanied by elevated serum C-reactive protein and that has material basis in homozygous or compound heterozygous mutation in the gene encoding mevalonate kinase (MVK) on chromosome 12q24.

Associated genes (1):
- Mvk (Mevalonate kinase): implicated via orthology, IEA based on MVK (Hsa), Mvk (Mmu)

Identifier: DOID:0081450
Synonyms: hyper IgD syndrome; hyper IgD syndromes; HYPERIMMUNOGLOBULIN D WITH PERIODIC FEVER; hyperimmunoglobulinemia D; hyperimmunoglobulinemia D and periodic fever syndrome; periodic fever, Dutch type
Parent terms: is a hyperimmunoglobulin syndrome
